# organic anion transmembrane transporter activity

Organism: Mus musculus
Source: miEAA, miRPathDB GO Molecular function mature

microRNAs (13):
- mmu-miR-129-1-3p
- mmu-miR-129-2-3p
- mmu-miR-141-3p
- mmu-miR-1983
- mmu-miR-1b-3p
- mmu-miR-200a-3p
- mmu-miR-3087-3p
- mmu-miR-3097-5p
- mmu-miR-3110-5p
- mmu-miR-3470b
- mmu-miR-412-3p
- mmu-miR-471-3p
- mmu-miR-5125
